Organism: Drosophila melanogaster
Source: Alliance of Genome Resources disease annotations
Evidence codes: IEA electronic annotation

Associated genes (1):
- mdy (midway): implicated via orthology, IEA based on DGAT1 (Hsa)

Disease: congenital diarrhea 7 with exudative enteropathy
A congenital diarrhea characterized by early-onset nonbloody watery diarrhea and unresponsiveness to soy-based or elemental formulas that has material basis in homozygous or compound heterozygous mutation in the DGAT1 gene on chromosome 8q24.
Identifier: DOID:0060778
Synonyms: congenital chronic diarrhea with exudative enteropathy; congenital chronic diarrhea with protein-losing enteropathy; congenital chronic diarrhoea with exudative enteropathy; congenital chronic diarrhoea with protein-losing enteropathy; congenital diarrhoea 7 with exudative enteropathy; DIAR7
Parent terms: is a autosomal recessive disease; is a congenital diarrhea; is a Infantile Diarrhea
